Organism: Rattus norvegicus
Source: Rat Genome Database disease ontology annotations
Evidence codes: ISO sequence orthology; ISS sequence or structural similarity

Genes annotated directly (1):
- Tnfsf11 (TNF superfamily member 11): ISO from OMIM; ISO from ClinVar PMID:23762088; ISS from MouseDO

Disease: autosomal recessive osteopetrosis 2
An osteopetrosis characterized by autosomal recessive inheritance that has material basis in homozygous mutation in the TNFSF11 gene on chromosome 13q14.
Identifier: DOID:0110943
Synonyms: mild autosomal recessive form of osteopetrosis; OPTB2; osteoclast-poor osteopetrosis; osteopetrosis, mild autosomal recessive form; TNFSF11-RELATED CONDITION
Parent terms: is a autosomal recessive disease; is a osteopetrosis
